structural constituent of nuclear lamina
Bos taurus, Gene Ontology annotations

The action of a molecule that contributes to the structural integrity of nuclear lamina.

Identifier: GO:0160123
Parent terms: is a structural molecule activity
Aspect: molecular function
Evidence codes: IEA electronic annotation

Genes annotated directly (1):
- LMNB1 (lamin B1): enables, IEA
